Organism: Drosophila melanogaster
Source: Alliance of Genome Resources disease annotations
Evidence codes: IEA electronic annotation

Associated genes (4):
- CG30491 (uncharacterized protein): implicated via orthology, IEA based on RDH12 (Hsa)
- CG30495 (uncharacterized protein): implicated via orthology, IEA based on RDH12 (Hsa)
- CG3842 (uncharacterized protein): implicated via orthology, IEA based on RDH12 (Hsa)
- Rdh1 (Retinol dehydrogenase 1): implicated via orthology, IEA based on RDH12 (Hsa)

Disease: Leber congenital amaurosis 13
A Leber congenital amaurosis thatis characterized by mild or absent hyperopia, transient improvement of visual acuity, and eventual macular atrophy with severe disease progression and has material basis in mutation in the RDH12 gene on chromosome 14q23.3.
Identifier: DOID:0110330
Synonyms: LCA13; RDH12-RELATED CONDITION
Parent terms: is a autosomal dominant disease; is a autosomal recessive disease; is a Leber congenital amaurosis
